Organism: Aspergillus nidulans FGSC A4
Source: Gene Ontology annotations
Aspect: molecular function
Evidence codes: IBA biological aspect of ancestor; IEA electronic annotation

Genes annotated directly (1):
- erg1: enables, IBA; IEA

GO term: squalene monooxygenase activity
Catalysis of the reaction: H+ + NADPH + O2 + squalene = (S)-2,3-epoxysqualene + H2O + NADP+.
Identifier: GO:0004506
Synonyms: squalene,NADPH:oxygen oxidoreductase (2,3-epoxidizing) activity
Parent terms: is a oxidoreductase activity, acting on paired donors, with incorporation or reduction of molecular oxygen, reduced flavin or flavoprotein as one donor, and incorporation of one atom of oxygen
